# regulation of fatty acid metabolic process

Organism: Gallus gallus
Source: Gene Ontology annotations
Aspect: biological process
Evidence codes: IEA electronic annotation

Any process that modulates the frequency, rate or extent of the chemical reactions and pathways involving fatty acids.

Genes annotated directly (2):
- PRKAG2 (protein kinase AMP-activated non-catalytic subunit gamma 2): involved in, IEA
- PPARA (peroxisome proliferator activated receptor alpha): involved in, IEA

Further genes annotated to more specific terms (40):
PIBF1 TWIST1 ABCB11 UBR4 KAT2B PPARG ELOVL5 APOA5 WDTC1 SIRT2 SIRT4 ERLIN1 SOX9 NCOR1 A0A8V0YJ50 CD74 APPL2 DCAF5 ERLIN2 SLC45A3 LPGAT1 ANGPTL4 BRCA1 LOC107051846 GIP
TYSND1 PDK4 MLXIPL PDK1 ACACB PDK3 MLYCD EIF6 LONP2 ABCD2 RFWD2 PDPR APOA4 LOC101750560 SIRT1

Identifier: GO:0019217
Synonyms: regulation of fatty acid metabolism
Parent terms: is a regulation of ketone metabolic process; is a regulation of lipid metabolic process; is a regulation of small molecule metabolic process
Regulates: regulates fatty acid metabolic process
Child terms with annotated genes: regulation of fatty acid biosynthetic process (23); negative regulation of fatty acid metabolic process (15); positive regulation of fatty acid metabolic process (17); regulation of fatty acid oxidation (15); regulation of acyl-CoA biosynthetic process (5)
